# Isolated growth hormone deficiency type IA

Organism: Homo sapiens
Source: Orphanet rare diseases and associated genes

Associated genes (2):
- GH1 (growth hormone 1): disease-causing germline mutation(s), PMID:19762173 PMID:22139958
- RNPC3 (RNA binding region (RNP1, RRM) containing 3): disease-causing germline mutation(s), PMID:24480542

Identifier: ORPHA:231662
Parent terms: is a Non-acquired isolated growth hormone deficiency
